Organism: Danio rerio
Source: Alliance of Genome Resources disease annotations
Evidence codes: IEA electronic annotation

Associated genes (2):
- gnao1b (G protein subunit alpha o1b): implicated via orthology, IEA based on GNAO1 (Hsa), Gnao1 (Mmu), Gαo (Dme), goa-1 (Cel)
- gnao1a (G protein subunit alpha o1a): implicated via orthology, IEA based on GNAO1 (Hsa), Gnao1 (Mmu), Gαo (Dme), goa-1 (Cel)

Disease: developmental and epileptic encephalopathy 17
A developmental and epileptic encephalopathy characterized by onset in the first weeks or months of life of intractable seizures and very poor psychomotor development that has material basis in heterozygous mutation in the GNAO1 gene on chromosome 16q13.
Identifier: DOID:0080450
Synonyms: DEE17; early infantile epileptic encephalopathy 17; EIEE17
Parent terms: is a early infantile epileptic encephalopathy; is a autosomal dominant disease; is a developmental and epileptic encephalopathy
